Organism: Homo sapiens
Source: Harmonizome dataset PFOCR Pathway Figure Associations 2024
Set type: pathway
Association: protein-pathway associations extracted from figures in published literature
Measurement: association by literature curation

Genes (60):
AKT1 ATF4 BAG4 BCL3 BIRC2 CASP3 CASP7 CASP8 CCL2 CCL20 CCL5 CEBPB CFLAR CHUK CSF1 CSF2 CXCL1 CXCL6 CYLD DAB2IP EDN1 FADD FAS FOS ICAM1
IFNB1 IKBKB IL18R1 IL1B IL6 IRF1 ITCH JAG1 JUN JUNB LIF MAP2K3 MAP2K7 MLKL MMP14 MMP3 MMP9 NFKBIA NOD2 PIK3CA PTGS2 RELA RIPK1 RIPK3 SELE
SOCS3 TNF TNFAIP3 TRADD TRAF1 TRAF2 TRAF3 VCAM1 VEGFD XIAP

Gene set: PMC10977553__F6
Mechanism through which agarwood against RAS (Pathway Figure Optical Character Recognition, )
Study: PMC10977553
Link: https://pfocr.wikipathways.org/figures/PMC10977553__F6.html
